Organism: Mus musculus
Source: Alliance of Genome Resources disease annotations
Evidence codes: IEA electronic annotation

Associated genes (4):
- Foxp3 (forkhead box P3): marker via orthology, IEA based on FOXP3 (Hsa)
- H2-Eb2 (histocompatibility 2, class II antigen E beta2): implicated via orthology, IEA based on HLA-DRB1 (Hsa)
- H2-Eb1 (histocompatibility 2, class II antigen E beta): implicated via orthology, IEA based on HLA-DRB1 (Hsa)
- H2-Ab1 (histocompatibility 2, class II antigen A, beta 1): implicated via orthology, IEA based on HLA-DQB1 (Hsa)

Disease: multidrug-resistant tuberculosis
A tuberculosis that is resistant to isoniazid and rifampicin, the two most powerful first-line anti-TB drugs.
Identifier: DOID:401
Synonyms: drug-resistant tuberculosis; MDR tuberculosis; multi-drug resistant tuberculosis
Parent terms: is a tuberculosis
